ribulose bisphosphate carboxylase complex assembly
Arabidopsis thaliana, Gene Ontology annotations

The aggregation, arrangement and bonding together of a set of components to form a ribulose bisphosphate carboxylase complex.

Identifier: GO:0110102
Synonyms: RuBisCO assembly
Parent terms: is a protein-containing complex assembly
Aspect: biological process
Evidence codes: IDA direct assay; IEA electronic annotation; IMP mutant phenotype; ISS sequence or structural similarity

Genes annotated directly (10):
- AT3G04550 (rubisco accumulation factor-like protein): acts upstream of or within, IDA PMID:25733857 | involved in, IEA
- AT3G47650 (DnaJ/Hsp40 cysteine-rich domain superfamily protein): involved in, IDA PMID:29217567; IMP PMID:29217567; ISS
- AT5G28500 (rubisco accumulation factor-like protein): involved in, IEA
- AT5G51110 (Transcriptional coactivator/pterin dehydratase): acts upstream of or within, IMP PMID:29396988
- PSRP5 (plastid-specific 50S ribosomal protein 5): acts upstream of or within, IMP PMID:26828726
- RBCS1A (ribulose bisphosphate carboxylase small chain 1A): acts upstream of or within, IMP PMID:22223809
- RBCS3B (Ribulose bisphosphate carboxylase (small chain) family protein): acts upstream of or within, IMP PMID:22223809
- RbcX1 (Chaperonin-like RbcX protein): involved in, IEA
- RbcX2 (Chaperonin-like RbcX protein): involved in, IEA
- RH39 (RH39): acts upstream of or within, IMP PMID:20561259
